# regulation of epidermal growth factor-activated receptor activity (GO:0007176)

Organism: Mus musculus
Source: miEAA, GO Annotations indirect mature

microRNAs (14):
- mmu-miR-106a-5p
- mmu-miR-125a-3p
- mmu-miR-135a-5p
- mmu-miR-15a-5p
- mmu-miR-16-5p
- mmu-miR-17-5p
- mmu-miR-181a-5p
- mmu-miR-200b-3p
- mmu-miR-20a-5p
- mmu-miR-223-3p
- mmu-miR-301b-3p
- mmu-miR-541-5p
- mmu-miR-7b-5p
- mmu-miR-9-5p
